positive regulation of cellular protein metabolic process (GO:0032270)
Drosophila melanogaster, FlyEnrichr library GO Biological Process GeneRIF Predicted zscore

Set type: genes predicted for the term from their co-expression with genes already linked to it

Genes (52):
- Inx2 (Innexin 2)
- exd (extradenticle)
- Dlish (Dachs ligand with SH3s)
- wg (wingless)
- Utx (Utx histone demethylase)
- EcR (Ecdysone receptor)
- Nrx-IV (Neurexin IV)
- bowl (brother of odd with entrails limited)
- AGO1 (Argonaute-1)
- aPKC (atypical protein kinase C)
- CtBP (C-terminal Binding Protein)
- Inx3 (Innexin 3)
- trn (tartan)
- sn (singed)
- snRNP-U1-70K (small ribonucleoprotein particle U1 subunit 70K)
- ogre (optic ganglion reduced)
- Lac (Lachesin)
- drl (derailed)
- Psi (P-element somatic inhibitor)
- shg (shotgun)
- mth (methuselah)
- N (Notch)
- fz2 (frizzled 2)
- Ephrin (ephrin)
- Eph (Eph receptor tyrosine kinase)
- MED24 (Mediator complex subunit 24)
- TBPH (TAR DNA-binding protein-43 homolog)
- smo (smoothened)
- ec (echinus)
- Tollo (tollo)
- rump (rumpelstiltskin)
- fz (frizzled)
- PlexA (Plexin A)
- Cbp80 (cap binding protein 80)
- 18w (18 wheeler)
- jing (jing)
- noc (no ocelli)
- sinu (sinuous)
- ed (echinoid)
- Delta (delta)
- Doc2 (Dorsocross2)
- alpha-Cat (alpha Catenin)
- Wnt5 (Wnt oncogene analog 5)
- ci (cubitus interruptus)
- heph (hephaestus)
- uif (uninflatable)
- dlp (dally-like)
- ft (fat)
- nkd (naked cuticle)
- fj (four-jointed)
- emc (extra macrochaetae)
- PlexB (Plexin B)
